# NR1H2 (nuclear receptor subfamily 1 group H member 2)

Organism: Homo sapiens
Source: ChEA3, Enrichr query co-occurrence library
Content: the 300 genes that most often appear with the factor in gene lists submitted for enrichment analysis

Co-occurring genes (299):
NCOA3, BHLHE40, JUNB, JUN, PXDN, PKN1, JUND, CDKN1A, EGR1, HOOK2, ITM2C, NAPSA, STAT3, NR5A1, MYC, GRN, MRPS12, RARA, CTSD, FOS, ALDOA, SQSTM1, PLEC, CTDSP2, CEBPB,
PRKCSH, DDIT4, HIF1A, DNPEP, HSPB1, RELA, ZFP36, AURKB, RNASEH1P1, SREBF1, MLF2, DDR2, RABAC1, LMNA, NR4A1, PDPK1, MVP, DUSP12, PRNP, GADD45B, LRIG1, MKNK2, GAA, CCND3, APOE,
S100A9, NCOR2, TXNIP, RELB, UBC, FKBP8, TRAF3, STAT1, DDOST, TRIM28, GAPDH, CIC, ATP5F1D, BSG, MRPS7, SMIM29, SCAND1, ZBTB7A, HMGA1, NFKBIA, PPARD, ESRRA, NR3C1, GDF15, EPRS1,
PKM, ZFP36L1, BAX, TSPO, AKT1, ID1, NDUFS7, RXRA, PIM3, ACTB, PPP1R15A, HHAT, POLR1G, TGFB1, ARHGDIA, RHOB, ABCB1, KLF4, FOXO3, MRPL41, ADRM1, NR2F6, RALGDS, MYH9, CCND1,
HDAC5, HOOK1, TCF7L1, ZYX, ECH1, WBP2, GRINA, IRF7, IRF1, NFKB2, EEF2, PTP4A3, BCL3, SGK1, LGALS1, NEURL1, FOSL2, DUSP6, GPX1, FASTK, MAP2K2, CEBPD, CKB, ATF4, SLC3A2,
MRTFA, ID3, TNFRSF1A, MELTF, TSC22D3, HMOX1, CELSR1, EPN1, TNIP1, NOTCH1, PSMB10, CRIP2, FTH1, NFE2L2, FASN, SBNO2, COPE, MTCH1, GNB2, PFKL, NOP53, KLF6, GNAS, SMAD3, HMG20B,
PLD3, PNPLA2, DNAJB1, TLE5, JOSD2, IER2, TCIRG1, XBP1P1, CITED2, GUK1, BTG2, DAPK3, GNAI2, CAPN1, ACTN4, MED16, DDIT3, IER3, TP53, NUCB1, CSNK1G2, CORO1B, CSRP1, FBXW5, FANCA,
MIB2, HSPA8, CST3, GADD45A, ARID5B, LRP10, TSC22D4, NDUFB7, PGAP3, NINJ1, MXI1, RNF126, EFNA2, POLR2E, RBCK1, CEBPA, NCLN, MT2A, ID2, GSN, TNK2, SLC2A1, ATF3, PIGQ, GPX4,
BTG1, EMP3, TSC22D1, NFIC, HGS, PIN1, GNPDA1, CYBA, NFKBIB, ICAM1, SSBP4, VIM, SLC75A1, SERTAD1, PNKP, GATD3, PRKCD, MAPK3, STK11, BTBD2, RBM42, DVL1, PTPN1, OGFR, POLD1,
ACTG1, CHPF, CSTB, LGALS3BP, MAFK, ATF5, MBD3, PPARG, RPS5, CDC37, CLU, MAP3K11, NPDC1, NFIL3, STUB1, NFKB1, CFLAR, IRF3, TSPAN4, PFN1, PDLIM7, RHOC, FURIN, NDRG1, NR4A2,
AGRN, RRAS, NR1D1, PRMT1, RPL18, KLF2, SRCAP, PPDPF, CCDC124, SLC25A39, GIPC1, CD74, PIGU, ENO1, RUVBL2, CD151, BCAR1, JUP, MEF2D, CLTB, RPS9, SHISA5, MIDN, H1-2, KHSRP,
UCP2, INSIG1, IRS2, CCDC85B, TMEM259, CIRBP, PGLS, C1D, EIF5A, APP, FEM1C, CD44, KDM6B, FSCN1, HERPUD1, CFL1, RBM38, SNRPB, LRPAP1, MMP2, LDLR, RPS15, ATP6V0C, NUBP2
